adult olfactory receptor neuron Or43a
Drosophila melanogaster, Alliance of Genome Resources curated wild-type expression

Adult olfactory receptor neuron (ORN) that expresses Or43a (Benton et al., 2025). Its dendrite transduces signals from antennal intermediate sensillum ai3 and it responds to indoles and alcohols (Benton et al., 2025). It expresses sNPF (Carlsson et al., 2010). It innervates the antennal lobe glomerulus DA4l bilaterally, fasciculating with the antennal lobe commissure (Kaur et al., 2019). It develops from an Naa precursor (Benton et al., 2025). There are approximately 20 of these on each side (Benton et al., 2025).

Identifier: FBbt:00067048
Synonyms: adult ORN Or43a; ORN (Or43a); ORN ai3C; ORN at3C; ORN at3Y; ORN_DA4l
Parent terms: is a sNPF neuron; is a antennal olfactory receptor neuron of intermediate sensillum; is a bilateral antennal lobe receptor neuron; is a adult neurosecretory neuron; is a adult peptidergic neuron

Genes expressed here (3):
- rn (rotund): (adult stage, in situ reporter) PMID:24268416
- amos (absent MD neurons and olfactory sensilla): (adult stage, in situ reporter) PMID:31681838
- Or43a (Odorant receptor 43a): (adult stage, in situ reporter) PMID:17220884; (adult stage, in situ reporter) PMID:16139208; 1 more
